Organism: Caenorhabditis elegans
Source: WormBase phenotype annotations

Genes whose perturbation gives this phenotype (8):
- dyb-1 (Dystrobrevin-1): (allele) WBPaper00003549
- dyc-1 (Dystrophin-like protein 1): (allele) WBPaper00031344
- dys-1 (Dystrophin;Dystrophin-1): (allele) WBPaper00003549
- pbo-5 (Proton-gated ion channel subunit pbo-5): (allele) WB:WBVar00090425
- tni-1 (Troponin I 1): (RNAi) WBPaper00006358
- tni-3 (Troponin I 3): (RNAi) WBPaper00006358
- unc-105 (Degenerin-like protein unc-105): (allele) WBPaper00000914
- unc-57 (Endophilin-A homolog): (allele) WB:WBVar00143185

Phenotype: hypercontracted
Excessive and often uncoordinated body wall muscle contraction leading to shortening of the body.
Identifier: WBPhenotype:0000175
Parent terms: is a body posture variant
